Organism: Danio rerio
Source: FishEnrichr library GO Molecular Function 2018
Set type: genes annotated to a Gene Ontology molecular function

Genes (10):
p2rx1, p2rx4a, p2rx7, p2rx2, p2rx3a, p2rx3b, p2rx4b, p2rx5, nnr, p2rx8

Set: extracellular ATP-gated cation channel activity (GO:0004931)
